MK 886 CTD 00002517
Homo sapiens, Enrichr library DSigDB

Set type: genes related to a drug: targets, kinase assay hits, perturbation signatures and literature links
Resource: http://tanlab.ucdenver.edu/DSigDB/DSigDBv1.0/

Genes (51):
- ALOX15 (arachidonate 15-lipoxygenase)
- ALOX5 (arachidonate 5-lipoxygenase)
- ALOX5AP (arachidonate 5-lipoxygenase activating protein)
- APOA1 (apolipoprotein A1)
- BAX (BCL2 associated X, apoptosis regulator)
- BAZ2B (bromodomain adjacent to zinc finger domain 2B)
- BCL2 (BCL2 apoptosis regulator)
- CASP3 (caspase 3)
- CCND1 (cyclin D1)
- CCNE1 (cyclin E1)
- CDH1 (cadherin 1)
- CTNNB1 (catenin beta 1)
- CXCL8 (C-X-C motif chemokine ligand 8)
- CYP1A2 (cytochrome P450 family 1 subfamily A member 2)
- DRD1 (dopamine receptor D1)
- E2F1 (E2F transcription factor 1)
- F3 (coagulation factor III, tissue factor)
- FA2H (fatty acid 2-hydroxylase)
- HSD17B10 (hydroxysteroid 17-beta dehydrogenase 10)
- KAT2A (lysine acetyltransferase 2A)
- KCNH2 (potassium voltage-gated channel subfamily H member 2)
- KCNQ1 (potassium voltage-gated channel subfamily Q member 1)
- LPL (lipoprotein lipase)
- MCL1 (MCL1 apoptosis regulator, BCL2 family member)
- MMP7 (matrix metallopeptidase 7)
- MMP9 (matrix metallopeptidase 9)
- MRGPRX1 (MAS related GPR family member X1)
- NOD1 (nucleotide binding oligomerization domain containing 1)
- NOS3 (nitric oxide synthase 3)
- PDK4 (pyruvate dehydrogenase kinase 4)
- PLA2G4A (phospholipase A2 group IVA)
- PLAU (plasminogen activator, urokinase)
- PLAUR (plasminogen activator, urokinase receptor)
- POLB (DNA polymerase beta)
- POLI (DNA polymerase iota)
- POLK (DNA polymerase kappa)
- POLM (DNA polymerase mu)
- PPARA (peroxisome proliferator activated receptor alpha)
- PPARG (peroxisome proliferator activated receptor gamma)
- PTGES (prostaglandin E synthase)
- RB1 (RB transcriptional corepressor 1)
- RGS4 (regulator of G protein signaling 4)
- RXRA (retinoid X receptor alpha)
- SAE1 (SUMO1 activating enzyme subunit 1)
- SELP (selectin P)
- SLC12A5 (solute carrier family 12 member 5)
- TFDP1 (transcription factor Dp-1)
- TNF (tumor necrosis factor)
- UBA2 (ubiquitin like modifier activating enzyme 2)
- UBE2I (ubiquitin conjugating enzyme E2 I)
- USP1 (ubiquitin specific peptidase 1)
